GO term: GABA catabolic process
Species: Arabidopsis thaliana
Database: Gene Ontology annotations
Description: The chemical reactions and pathways resulting in the breakdown of gamma-aminobutyric acid (GABA).
Identifier: GO:0009450
Synonyms: 4-aminobutanoate catabolic process; 4-aminobutanoate catabolism; 4-aminobutyrate catabolic process; 4-aminobutyrate catabolism; GABA catabolism; gamma-aminobutyric acid breakdown
Parent terms: is a amino acid catabolic process; is a non-proteinogenic amino acid catabolic process
Aspect: biological process
Evidence codes: IBA biological aspect of ancestor; IEA electronic annotation

Genes annotated directly (1):
- ALDH5F1 (aldehyde dehydrogenase 5F1): involved in, IEA; IBA
